Gene set: Other symptoms referable to back
Species: Homo sapiens
Database: Enrichr library PheWeb 2019
Set type: genes mapped to variants associated with a trait
Resource: http://pheweb.sph.umich.edu/

Genes (13):
B3GAT2, CASP12, COXFA4, CPEB2, EXOC5, GHR, GRM7, LINGO1, MED10, MMP16, NUDCD1, TXN, WIPI1
